PMC8493863-JEM 20210915 DataS1.xlsx-DOWN FILT Incipient Vs ctrl-Symbol
Homo sapiens, Enrichr library Rummagene signatures

Study: PMC8493863
Set type: gene sets mined from supplementary tables of open-access papers
Resource: https://rummagene.com/

Labelled down (21):
- B3GAT1 (beta-1,3-glucuronyltransferase 1)
- BFSP1 (beaded filament structural protein 1)
- CMBL (carboxymethylenebutenolidase homolog)
- COL6A3 (collagen type VI alpha 3 chain)
- F2R (coagulation factor II thrombin receptor)
- FCRL6 (Fc receptor like 6)
- FN1 (fibronectin 1)
- FRMPD3 (FERM and PDZ domain containing 3)
- FZD6 (frizzled class receptor 6)
- KCNK5 (potassium two pore domain channel subfamily K member 5)
- KIAA1671 (KIAA1671)
- MMP8 (matrix metallopeptidase 8)
- MYO6 (myosin VI)
- MYOM2 (myomesin 2)
- NUGGC (nuclear GTPase, germinal center associated)
- OGFOD2 (2-oxoglutarate and iron dependent oxygenase domain containing 2)
- PILRB (paired immunoglobin like type 2 receptor beta)
- PTPRM (protein tyrosine phosphatase receptor type M)
- SPP1 (secreted phosphoprotein 1)
- STYK1 (STY kinase 1)
- TIE1 (tyrosine kinase with immunoglobulin like and EGF like domains 1)
